Escherichia coli BW2952: curated Gene Ontology annotations
Source: UniProt-GOA
Evidence codes: EXP inferred from experiment; IDA direct assay; IMP mutant phenotype; IPI physical interaction; ISS sequence or structural similarity

cytoplasm (cellular component, GO:0005737)
- aes (Acetyl esterase): located in, IDA PMID:9401025

DNA binding (molecular function, GO:0003677)
- pepA (Probable cytosol aminopeptidase): enables, IDA PMID:10970742

acetylesterase activity (molecular function, GO:0008126)
- aes: enables, IDA PMID:9401025

aminopeptidase activity (molecular function, GO:0004177)
- pepA: enables, IDA PMID:10970742

glycerol kinase activity (molecular function, GO:0004370)
- glpK (Glycerol kinase): enables, ISS

magnesium ion binding (molecular function, GO:0000287)
- cof (HMP-PP phosphatase): enables, ISS

phosphatase activity (molecular function, GO:0016791)
- cof: enables, ISS

protein binding (molecular function, GO:0005515)
- tig (Trigger factor): enables, IPI with UniProtKB:P69853 PMID:20153451
- groEL (Chaperonin GroEL): enables, IPI with UniProtKB:P69853 PMID:20153451
- grpE (Protein GrpE): enables, IPI with UniProtKB:P69853 PMID:20153451

protein homodimerization activity (molecular function, GO:0042803)
- hemF (Oxygen-dependent coproporphyrinogen-III oxidase): enables, ISS

ribonucleoside triphosphate phosphatase activity (molecular function, GO:0017111)
- yjjX (Inosine/xanthosine triphosphatase): enables, ISS

tRNA nucleotidyltransferase activity (molecular function, GO:0009022)
- rph (Ribonuclease PH): enables, EXP PMID:1512253

glycerol metabolic process (biological process, GO:0006071)
- glpK: involved in, ISS

negative regulation of DNA-templated transcription initiation (biological process, GO:2000143)
- pepA: involved in, IMP (has input UniProtKB:C4ZRD1; has input UniProtKB:P0A6F1; has input UniProtKB:P00968) PMID:10970742

resolution of DNA recombination intermediates (biological process, GO:0071139)
- pepA: involved in, IMP PMID:10970742
